# ZNF468 (zinc finger protein 468)

Organism: Homo sapiens
Source: ChEA3 tissue library, other lower GI
Content: genes co-expressed with the factor in samples of this tissue

Co-expressed genes (300):
TMF1 ZNF845 ZNF28 ROCK1 ZNF137P WDR89 ZNF256 DENND6A CTD-2331H12.8 RCAN3 MOB1A ARK2N HYCC2 ZNF816 ZNF702P ZNF761 RNF14 RAB21 TMEM260 MMAA LL22NC03-80A10.6 PGGT1B ANKRD18EP ZNF549 BCLAF3
FAM149B1 ADSS2 KLRC4-KLRK1 EIF2AK3 KLRA1P GNPNAT1 ZNF140 VDAC1P8 SMURF2 INO80D ZNF23 KLHL42 SNX16 TMEM62 CCSAP PEX1 ZNF564 XX-CR54.1 EPB41L5 ZNF823 AMD1 RMDN2 CREB1 SHLD2 ZNF525
ZBTB1 HNRNPU RORA TAOK1 MFAP3L ADCY10P1 TLCD4-RWDD3 TMOD3 CSNK1A1 MOSMO MFAP3 RBM12B ZNF41 TAB3 RPS6KB1 PPM1B API5 TM4SF18 KANSL1L TMEM167A LDHAL6FP ANKRD6 MIS12 DNAJB14 RAB11FIP2
NSD3 TAF5L ZNF322 USP47 DDI2 ATL3 RNF217 ZNF841 OBI1 ATOSA TRIM52 UHRF2 AASDHPPT ZNF44 GRPEL2 RAB18 CDC42SE2 EXOC8 DPY19L4 ZNF75D ZNF518A SPPL2A TMEM181 ZNF700 IFT70A
TRDC EFCAB13 ZNF614 MTERF1 GAREM1 DYNC1LI2 THUMPD3 CEPT1 ARAP2 DONSON NPIPB9 PLGLB1 ZNF470 KLRK1 CAPZA2 SLC30A5 FAM47E CTTNBP2NL UBE2W ZNF813 SNX18P3 P2RY1 FCHO2 ZBTB10 ZNF699
ACBD3 RP11-488L18.4 OR2C3 ANKEF1 THAP9 PFN1P2 ZNF816-ZNF321P MTMR7 RAB40A ANKRD20A19P ERI1 SLC33A1 UBN2 ALG10B RPRD1A TAF1A ADO ZNF808 DDX6 RASGRP1 CCNYL1 SYNJ2BP LMLN B3GNT2 ZNF605
MIER3 HERC5 RP5-1173I20.1 SLC35A3 RC3H2 BMS1P22 CD96 SLC44A1 PAXBP1 ALG1L2 B4GALT6 PAQR3 ZNF33A PLEKHA1 SHC4 SMG1P2 CERT1 C2orf69 RP5-1021I20.4 RGPD2 CHSY3 CEP44 STXBP5 MORC3 PAWR
WRN IMPA1 ZNF217 TEX21P IFT70B SINHCAF IKZF5 BEND3 RAP2C UBE2Q2 SLK BMS1P10 OGA CDYL2 ZNF17 ZNF404 ARHGAP42 STAT4 METTL15 DRICH1 ITFG1 ZDHHC20 RP11-814E24.3 PPP3CC SHQ1
GTF2IP14 RP11-504P24.3 RASA2 TMEM128 ITPRIPL2 KTN1 ZNF107 TPTE2P2 SEC22B ZNF141 CBR4 GOLM2 SNX14 ZNF615 ZNF736 ELK4 ALG10 RP11-474D14.2 NPM1P37 ZNF721 CHUK RP11-568K15.1 HNRNPA1P16 ZNF550 ZNF441
NUFIP2 NAA50 MAP4K5 RP11-1023L17.1 NSUN3 ATP2C1 PAN3 LARP4 ZNF718 ERLEC1P1 TAF1 ZNF571 ROCK1P1 SMAD1 HEATR5A MOB1B RBL2 CPEB2 LRP8 SAMD3 HIPK3 MAP3K2 CCNT2 RP11-496H1.1 RP11-632K20.2
CTD-2331H12.5 FAM231D ZNF675 ZNF267 ZNF782 SPTLC1 ZNF211 PGM3 NCOA3 RNF2 FNBP1L ZNF780B LRIG2 ZBTB44 GMFB ZNF33B SERINC5 UHMK1 FBXW11 BLZF1 RP11-632K20.7 NFAT5 MYSM1 ADAM10 PDE6C
PIGA ETNK1 E2F5 GABPA TRAM1 SLC6A17 ARIH1 ARPP19 RANBP6 RP11-274B21.5 C3orf38 ATP6V1A TMEM245 HDX RP11-204M4.2 AP1G1 CTD-2083E4.5 USP9YP21 YAP1 IBTK FAM220A ATP5F1AP10 MAP4K3 KLHL2 ZNF596
